Organism: Homo sapiens
Source: Probes & Drugs

Targets (6):
- PDE3A (phosphodiesterase 3A): biochemical pActivity 6.22
- PDE3B (phosphodiesterase 3B): biochemical pActivity 6.22
- PDE4A (phosphodiesterase 4A): biochemical pActivity 6.92
- PDE4B (phosphodiesterase 4B): biochemical pActivity 6.92
- PDE4C (phosphodiesterase 4C): biochemical pActivity 6.92
- PDE4D (phosphodiesterase 4D): biochemical pActivity 6.92

Compound: CI-930
